# Megacolon MP:0002731

Organism: Mus musculus
Source: Enrichr library MGI Mammalian Phenotype Level 4 2024
Set type: genes associated with a phenotype
Resource: http://www.informatics.jax.org/

Genes (17):
Sox10, Gnai2, Gdnf, Nup35, Kif26a, Araf, Slc9a3, Ppia, Anp32b, Tlx2, Tmem248, Ednrb, Edn3, Srpk3, Ihh, Dact1, Sall4
